3-hydroxyacyl-CoA dehydratase activity
Homo sapiens, Gene Ontology annotations

Catalysis of the reaction: a 3-hydroxy-fatty acyl-CoA = a (2E)-enoyl-CoA + H2O.

Identifier: GO:0018812
Parent terms: is a enoyl-CoA hydratase activity
Child terms with annotated genes: (2E)-enoyl-CoA hydratase activity (5); (2E)-butenoyl-CoA hydratase activity (2)
Aspect: molecular function
Evidence codes: EXP inferred from experiment; IBA biological aspect of ancestor; IDA direct assay; IEA electronic annotation; TAS traceable author statement

Genes annotated directly (9):
- ECHS1 (enoyl-CoA hydratase, short chain 1): enables, IEA
- EHHADH (enoyl-CoA hydratase and 3-hydroxyacyl CoA dehydrogenase): enables, TAS; IEA
- HACD1 (3-hydroxyacyl-CoA dehydratase 1): enables, EXP PMID:18554506; IBA
- HACD2 (3-hydroxyacyl-CoA dehydratase 2): enables, EXP PMID:18554506; IBA
- HACD3 (3-hydroxyacyl-CoA dehydratase 3): enables, IBA
- HACD4 (3-hydroxyacyl-CoA dehydratase 4): enables, IBA
- HADHA (hydroxyacyl-CoA dehydrogenase trifunctional multienzyme complex subunit alpha): enables, EXP PMID:1550553; EXP PMID:8135828; IEA
- HSD17B4 (hydroxysteroid 17-beta dehydrogenase 4): enables, IDA PMID:10400999; IDA (occurs in liver) PMID:9089413; IDA PMID:9482850; IEA
- HTD2 (hydroxyacyl-thioester dehydratase type 2): enables, TAS; IEA

Complexes and other annotated entities (1):
- Mitochondrial trifunctional enzyme complex: enables, IDA PMID:29915090

Further genes annotated to more specific terms (1):
- CDYL (chromodomain Y like)
